degenerative myopia
Homo sapiens, Harmonizome dataset DISEASES Text-mining Gene-Disease Association Evidence Scores

Set type: disease
Association: gene-disease associations from automated text-mining of biomedical literature
Measurement: association by text-mining

Genes (28):
- ZNF644 (zinc finger protein 644)
- BLID (BH3-like motif containing, cell death inducer)
- EARS2 (glutamyl-tRNA synthetase 2, mitochondrial)
- VEGFA (vascular endothelial growth factor A)
- NRN1 (neuritin 1)
- SLC30A2 (solute carrier family 30 member 2)
- LUM (lumican)
- CTNND2 (catenin delta 2)
- COL9A2 (collagen type IX alpha 2 chain)
- PTGFR (prostaglandin F receptor)
- GCNT2 (glucosaminyl (N-acetyl) transferase 2 (I blood group))
- LOXL2 (lysyl oxidase like 2)
- HLA-DPB1 (major histocompatibility complex, class II, DP beta 1)
- IHH (Indian hedgehog signaling molecule)
- HPX (hemopexin)
- RARB (retinoic acid receptor beta)
- ATF3 (activating transcription factor 3)
- HLA-DQB1 (major histocompatibility complex, class II, DQ beta 1)
- EPHA2 (EPH receptor A2)
- AREG (amphiregulin)
- COL2A1 (collagen type II alpha 1 chain)
- DCN (decorin)
- HLA-DQB3 (major histocompatibility complex, class II, DQ beta 3)
- DPT (dermatopontin)
- PAX6 (paired box 6)
- COL18A1 (collagen type XVIII alpha 1 chain)
- BMP2 (bone morphogenetic protein 2)
- KRT14 (keratin 14)
